# RUNX3 (RUNX family transcription factor 3) (part 2 of 3)

Organism: Homo sapiens
Source: TFLink, small- and large-scale evidence

Targets, continued:
C3orf62 KCNQ2 ZNF436 GDF9 TMEM203 TXNDC15 SPCS2 CPT1C WARS1 CEP295 SCP2 DHRS4L2 USP1 KIF14 REDIC1 ENO3 DAXX MORF4L1 ST13 EFL1 DDX51 PRELID1 TRAJ35 ST6GAL1 BAG6
EHBP1 ABTB2 CHCHD1 INPPL1 CYTIP TIGD6 FSTL3 SPCS3 FNBP4 NKTR WDR90 IVNS1ABP UBR2 RAD1 AKR1A1 LATS1 PDIK1L IPO7 ZNF35 WFDC3 ABT1 RALA TRAF1 GON4L ROCK1
PTGES3 AP1B1 PTBP3 ME1 OR10P1 KCTD19 CIPC NDUFB9 ZNF721 FERD3L CENPM FUS TGM6 PCED1B MED8 MGRN1 ACOX1 MTNAP1 LRRC14 ITGB3BP ITGAE C2orf92 GBP5 SLC35F5 EIF6
S100A7A RALY HAUS6 MS4A1 MAPK1IP1L ZMYM6 BOD1L1 ARRB2 SULT1E1 H1-10 PSMB10 PLA2G12A FAM234A DYNLT2B TYW2 DPAGT1 UQCC2 MPP7 NBL1 ARHGAP24 C4orf36 GNAT1 CPLX1 DUSP22 MFGE8
CCDC12 TFDP2 NAV2 DDX3X MYO1B OR5A2 ATPSCKMT LUC7L3 HEXIM1 MYO15A GDI1 RBL1 BFAR ACTR3 CTDNEP1 SLC2A3 PRRC2B RPS19BP1 EBLN2 VMA12 ZER1 ZNF320 NBEA SLC7A11 AARSD1
PRUNE1 ATP2B1 NFKBIL1 SPINT2 C2CD2 TNKS2 ZNF230 PILRB KLF13 FCHO1 MAN2A2 FADD PRIM1 GGA3 FXYD1 FANK1 ANXA2R CCND3 ITCH MYCBP2 SLC19A2 SMG7 PDXK TRPM2 LHFPL7
NECAB3 PRKACA ADAM19 SETMAR TMEM154 CPO KLHDC4 UBE2O TSG101 A3GALT2 KNTC1 TTLL12 TIPARP TMED7 CDK5R1 ZNF529 DPH6 TSFM UNC45A SV2B F3 ZNF260 AURKB SAP30BP PPA2
IMPA2 LPXN MYL6B WDR73 KATNAL1 TYK2 CREB3L3 TTBK2 EHD4 C11orf68 RHOA SLC17A3 ZNF593 ZNF85 ZNF644 SQLE NDUFS7 SACK1E MDM4 TUBGCP4 ERAP2 NUDT4B ATG12 PCDHGA4 MAP3K21
NECTIN1 C5AR1 TNIP3 PRC1 IDO2 PLXNA2 ANKRD16 INTS14 SINHCAF ZNF585A DYNLT4 BCHE PCSK5 DDX46 GNAS TRIM7 ERCC5 RYR3 SLC17A7 PLAC8 MNT SURF4 ATG4C LRP6 NTRK1
SDK1 AKAP17A ANKRD65 OR2L3 TJAP1 CCDC85B MRPS11 SLC26A11 FKBP2 PROSER1 MAZ KLHL3 TGFBRAP1 NMRK1 TARS2 METTL23 FAM174C ZNF575 DIO1 NPIPB2 CIP2A NAA16 DUS2 PCDH18 PLSCR1
CST3 PLPP5 RRAD DNAJC27 ASIC3 VPS33A IGFLR1 ODAD4 UBXN1 PSMD14 PARP4 PDIA6 RLF CILK1 RNASEH1 SF3B4 MCAM PDE8A CDKL1 CORO1B HIGD1A UBXN4 RPL18 PPP1R16B VPS36
JMJD1C PHF13 TIGIT PIERCE2 SOX6 NDUFS8 TNFRSF10D TTC7A ZFTRAF1 IPO11 SIPA1L3 STARD3NL RBM4B DNAJC14 SNTB2 PPP1CB DEPDC1B INCA1 EXOSC5 ZNF442 HLA-DOB ZNF318 DEMA1 CMPK1 SEPTIN1
SLC30A1 PAAF1 FAM182B ZDHHC23 TUT7 DTWD2 SERPINA1 VASH2 KMT5A PLB1 NDUFA7 SLC39A11 CFHR4 METTL25 ING4 TMUB1 TAB2 HNRNPUL1 CDC20B RNF126 HDLBP DIXDC1 APOBEC3H TGIF2 CSK
TYRO3 H2BC4 PTGR3 DRAM1 ZNF18 ZBTB40 CLDN5 PACSIN2 CHORDC1 NCBP1 PEX1 CHD6 RLIM ADCY7 WDR70 LTB KICS2 CD160 CTSH GALNT3 RAD9A PIK3R2 RIDA SLC35A5 F11R
ARHGDIB MRPL47 SESN2 RPL27A BRI3 N4BP2L1 SCNN1G HADHB ZNF684 NADK2 RAB3GAP1 EMC8 FAM53B HOMER1 QTRT1 PRKCI CTXN2 IL17RC EOLA2 ANGEL1 ZNF253 RCAN1 FADS2 MED24 GPALPP1
CCM2 CNPY2 LILRB2 ABHD14A MGAT1 ITGAX NOP58 RNF122 GPR137 BRDT SPAG5 METTL3 FAM241B CD79A GPHRA CD80 GBP3 ERCC1 TRAF4 SPAG4 TM7SF2 CYFIP2 B4GALT4 LRRC47 TMEM230
HTATSF1 BCLAF3 CACNA1F PDE2A KTI12 CD81 DNAJB14 FAM3A DMAP1 IPO13 IGHJ3 CYP46A1 IFT52 KLRK1 GPR33 ABCD1 CD276 YIPF1 SKIDA1 RESF1 KIF16B MRPS16 DGKA AHI1 FBRS
CPT2 SMIM20 NDUFAF6 CYB5R1 SPIB OAZ1 STRA6 SLAMF7 RBMX2 ZNF546 CCSER1 PAPSS1 TMEM248 ARL2BP C8orf44 HOOK2 ESCO2 CCDC127 SYNGR2 FGD2 NR1H3 EFNA3 EGR3 TNFSF13B GOPC
HIF1A TRAJ20 UMAD1 GBP4 CENPX LRRK2 STKLD1 CTDSP2 SCARB2 PDCD4 COQ3 ODAD3 PDXP RAB21 ELK3 PDE1B NECAP1 RPGRIP1 SSNA1 NARS2 ZBTB1 NDUFV1 ZNF101 APPL1 MAP2K5
BLNK PBK KTN1 ARL1 GRAMD2B SLC7A4 CLASP1 TRAJ53 IGHV2-5 ZNF502 DRAP1 RPL12 THEM6 RUNX2 TUBB2A MAD2L1 ZMIZ1 AP1S3 USP14 ZNF235 SPRYD7 CCR6 OLFML3 MAP3K1 NR4A2
RBM5 SPNS1 VANGL2 IDI1 DGCR8 NME5 NEU1 DPF1 COG2 SLC35E4 TBCCD1 DAP COPG2 CEACAM1 AOAH NXT1 GH2 RBAK KIRREL1 SLC35D4 EPB41L5 ZWINT EIF3B RNF41 RPL26
LMF2 MAPK8IP3 HLX SENP2 SEMA3D HNRNPD CD164 INSIG1 TMPO DDX19B TAP2 SECISBP2 PLAG1 BCL7B CTSS DLG4 C11orf65 COPG1 ALOX5AP PEMT WDR11 ZNF221 ASB5 PLEKHG1 TCERG1
AREG EFNA5 SPIN2B KCNE2 GLMP ZDHHC18 BCL6 CIC TMED10 LIG1 IGHD5-12 UBE2I PPP6R2 C3orf86P SRF CSRP1 TMEM67 ASTL OSM HYAL1 RCBTB2 STPG4 TMEM68 PSMB7 KIF7
ZNF419 ATG16L2 DZIP1 SLC31A1 HSPA8 RECQL CXorf58 IRF7 INAVA ZNF568 SLC25A16 MTRF1L KRABD2 NFU1 APOM WASF2 PPM1M CYP19A1 THAP4 ASCC1 FANCC RFX1 LRRC57 NOXO1 ATRX
NAGK ZC4H2 MRPL49 GZF1 ARMCX2 SCARB1 RNF121 GNPDA1 KIAA0825 CCDC85C RRP1B PIGN RUNX3 IL23R KIF9 WIPF2 CD3E FKBP15 PDZD8 C9orf85 RNF141 ZEB1 CNTNAP1 HIPK3 ZNF395
TTC4 SLC38A2 CNDP2 SLC39A6 ORAI2 VPS26A TSR2 COX17 JADE1 TRIM29 CHRNB1 MBD2 BCL2L13 NOP2 GOLT1B VKORC1 STUM MRPS31 CCDC163 MCF2L2 HOXB5 RNASE4 RNF13 FBXO17 FAM47E
TRAJ48 HNRNPAB ZBTB8A BCL11A EEF1AKMT2 ZBTB6 MAP1LC3B2 PPIG PPP1R18 RRAGA NR2C2 LRPPRC UNK GARIN3 FAM81A SET HACD4 THOC1 POLH MIA2 AP3M1 GSAP C19orf25 NPFF CCNDBP1
PREP ADCK1 ATP6V0D1 LACC1 EFHB NOD1 COLGALT2 PCBP2 PPM1A RUBCN KIF11 ATXN7 SPATA32 GPR34 PRAG1 FOSL2 CA3 ZFR GP1BA KLRF2 RPL9 SOCS1 TMPPE DIP2A TAF5
KDM6A SSX2IP NUS1 HDAC3 SH2B3 ZNF182 MAGED1 CNTF TRAPPC6B INTS3 ABCA10 MAPKBP1 HES1 EIF3M HEATR9 COPS8 CLCN3 CBFA2T3 TRPV3 PTRH2 PDCD1 SEMA4D CCR1 FLI1 VPS4B
LMO7DN NUDT5 KLHDC8A BSG PIK3CA MEI1 EFCAB13 MARK4 MARCHF7 TSNAXIP1 TTC19 SLC71A1 PLXNC1 FUBP1 NOL10 RBBP4 NOTCH2NLA GUK1 KCTD3 TRAJ7 ZNF81 C17orf100 AIRIM ST3GAL1 MDK
DFFB NAP1L4 PITPNC1 SIT1 CHCHD4 GID8 GPR156 E2F7 GLIPR1L2 C19orf44 SANBR TIA1 CD200R1L TRAJ40 SLC9D1 PTX3 FERRY3 ARL5A TBC1D10A GSPT2 NIBAN2 CASP9 RNF115 MDGA1 UROC1
ASB7 BBS4 ADAM15 LYSET TWNK RNF169 TCF7L2 SCD5 PUS3 S1PR2 ST8SIA4 USP16 C4orf46 CYSLTR1 IL6 DOP1A DNAJC1 PHYH RWDD3 ARPC4-TTLL3 MOB3B ACTR5 SNX7 MRPL50 MTOR
SH2D5 FBXL5 PDE5A TRAJ33 CEP162 MAPK14 THAP3 YY1 TAF5L CXCL12 FRS3 VSTM4 LDLRAD4 TADA2B FUT4 XBP1 LMO2 MYT1 KAT14 ATXN2L IL12RB1 EXOC4 NKX3-2 CHAC2 AFG2B
RPRD1A METTL26 SLC45A4 RPL17 HDAC8 ZNF564 ATP1A1 SLC4A1AP TRAF3IP2 TXNDC9 HEXIM2 MZT2A INAFM1 MX2 ANKRD33B RPF1 LPAR5 CARF LAPTM5 GJB2 TRNAU1AP TMEM183A SQSTM1 ARHGAP21 TARBP1
RAD51 RXFP3 LDLRAP1 HAUS1 BCL2 DDX19A RTL8A OGFRL1 NEURL3 PTP4A2 TRAV18 VCP EHD3 PRKD3 TNFRSF18 REEP5 B3GAT3 IGF1R SEPTIN6 PDCD5 HNRNPC SHC1 SCG2 OR4F15 RNF151
PEX13 SNF8 TMEM243 BDP1 B9D1 SOCS2 NELFE FNDC5 ORAI3 DNAJC24 MCPH1 OR51E2 TPCN1 KIAA1143 TENT4A CYREN ACVR1 RIMBP2 TRIM4 ADIRF MARCHF3 CDKN1B SLC30A7 CFAP410 PTK2B
MEF2D GPR35 NQO1 EP400 GALNT5 MTBP PRPF40B THBD FCF1 KIFBP C12orf76 RBM43 STRAP ATP6V0E2 SLC71A2 ZBTB44 GTF3C5 SPOCD1 SULF2 KCNC3 SGK3 STYK1 LZTR1 CAMK2G YBX1
NEK7 LYPLAL1 FAF1 BMPR2 HSD17B7 MRFAP1L1 PYDC1 PSME2 STK26 PRL LAMB3 TPD52L2 PSAT1 KDM6B CISD2 PC INPP5B ZNF639 CDKN2C CYB5D1 IDH3A TPP2 PLEKHM1 KCNN4 APOO
TRIM33 FGFR1 SPIRE2 NFYB SRSF7 ZNF805 NDUFS3 STK17B CKAP2 RHOH CRX HSPA6 LAMTOR4 ARMC1 MPRIP CCDC192 ZNF592 SPSB2 SVIL PLCG1 SELPLG H3-3A SPACA6 ARHGAP42 RIC3
FKBP11 ICAM2 SYF2 ZNF180 EEF1G RFNG ALDH1A2 PDZRN3 DENND6B ZNF280C PLAAT2 COPS6 DNAJC2 TMEM123 JMJD6 PRRC2A TBL3 IL23A PIK3R3 LGALS12 CDKN2D NANP PSMC3 FBXW4 FANCL
CCL22 ZNF333 BABAM1 VLDLR RPS26 PHF12 ZNF461 MBTPS2 MCOLN3 NUF2 CNIH2 LCA5 AAK1 CHAMP1 ZNF599 PIERCE1 FOXJ2 OTUD3 MIF4GD OSCAR TTF1 C3orf38 REL AP1AR GBGT1
BRCA1 TRAJ34 NOL8 HOPX ORC5 PABPN1 UBE4A PPIL6 NKAPL EXTL1 SLC6A16 RPP25 DYRK1A SHMT2 RBPJ ZC3H12D ARHGAP27 ZNF431 B3GLCT MEOX1 ELAC2 KLHDC10 GAS7 LRRCC1 DMAC2
PARP12 LGR4 ZNF804B BCKDK APOC4 ASAH2B TAF8 ETS1 SNCG TIMMDC1 RHOF WBP4 CFAP20DC USP48 SUV39H2 FBXO10 COPS5 AIFM1 TBC1D8 LIME1 MRPS10 ZNF710 SEC61B TPRN EIF2A
CLIC4 TRAJ14 METTL4 FBXO43 CTH CHMP5 DAO DNAJC25 CITED4 TRAJ9 PRICKLE3 GTF2I FAM216A TMEM126A SEMA7A SHISA3 PMEL NHP2 TTF2 BDH1 HDGF PISD C2CD4B MKRN2OS HPDL
EZH1 ANKRD13D TIMM23B ODF1 TMEM237 C11orf24 SWAP70 MSH6 GPR180 AGPAT1 ZCCHC17 MPPE1 IL27 TMC7 NKD1 CHST7 CRABP2 CEP170 TTC31 MTIF2 WDR31 IFT46 SFXN5 ZNF2 MRPL15
NIPSNAP1 QNG1 ZNF106 POLR1G DCAF17 VPS25 C3orf70 FXN PACRG ARHGAP31 MINDY2 PLA2G4D JSRP1 CCHCR1 DUSP5 ACTL6A RPS6KA1 ZNHIT3 COX7C GALNT2 NOC4L EIF4ENIF1 ACAP1 UBQLN2 ZNF687
GDE1 AMHR2 CCNE1 TPP1 TRERF1 SPHK2 ARHGEF6 SLC9A7 ZNF554 NDRG2 AGL ZNF619 GPT2 SCAI PLXDC1 PKN3 SAP30L TMEM187 MRPL39 SSUH2 NLRX1 DVL3 CBR1 DERL3 VPS26B
CWF19L1 GIN1 MAP3K10 CCNL1 C16orf86 ASB16 CHMP3 LRRC32 PLEKHG5 ZNF557 ATXN2 OSBP2 ZNF747 TOP2A ADGRE3 PPFIBP1 TESC HCK STX16 IZUMO1 FIZ1 FAAH2 EOLA1 ACOXL ADGRD1
S100A3 BLVRB ZGPAT ERCC3 ITGB1 GM2A ZBTB12 PICALM METTL8 ATG10 RBM14 EDEM1 PIAS1 REEP3 DROSHA ANXA5 REXO1 ZBTB21 MED10 TTC38 SNAPC3 SEC24B GMFB CBX3 SPRED1
COP1 LZTS2 H2AC11 FOXO1 TOMM5 RABGAP1L PHLDB2 FCSK KCNMA1 TRIM56 C15orf62 CBX6 LSS CAMK2D MAP2K1 ZNF746 BRSK1 GPR171 GRIN2A PREPL SCO1 CDC73 POLN RAVER1 B3GNT2
SLC4A4 CELF5 SYCE2 PRRT3 AIMP2 C9orf72 PNMT TICAM1 ZRANB2 NOPCHAP1 SCAMP4 FHAD1 CABIN1 SELENOH POLR2H IL13 THAP5 CCDC83 CKLF-CMTM1 ZSWIM6 RPN2 NDFIP2 MRPL33 MARCHF8 MREG
NSMF INHBA SCYGR1 HYOU1 JARID2 FDPS MAPKAP1 EVL PIAS2 SVBP RGS5 EEF1A1 NPTN PRDM13 COL6A1 NDUFA12 UBE2L6 GPRASP3 RIC8A DNAH17 HSCB RNPS1 PRPF31 DDOST SLC35D1
CFL1 RECQL5 HOXA6 RPS3A CABLES2 SFTA3 EPOP IGBP1 NFKB2 COPB1 CD44 SFR1 AJUBA PRPF18 SATL1 NUDT17 ABHD13 RAD51AP2 C2orf68 CBL DCBLD2 CCDC69 MAGEE1 DTX1 OTUD4
TTC9 DUS1L CYB5B OR2T4 PRRG2 TMEM115 PLEKHA2 SIAH1 LCP2 GOLGA8B SFTA2 CLN3 UQCC3 CD99L2 RRP9 QRICH1 USP53 SLC25A51 B4GAT1 ANKRD39 NGFR CCDC3 RASD1 ERBIN SCAMP1
SLC25A42 KAT2B ANKS3 PHF7 TRAFD1 CYBC1 MGST3 ITGB1BP1 DUSP16 H2AC14 RBL2 GIMAP8 BIN1 SLC31A2 TFAM TTYH3 MSMO1 LBR IGF1 DSC2 MLLT11 CDC16 DMXL1 CEP104 CHMP2A
SYNJ2BP-COX16 H2AC18 DESI2 CCNA2 RNF139 MCM6 FBXO16 SDHAF1 DNMT3A ANKRD13C-DT WWOX CYB5D2 NLRP3 VAC14 ACAA2 RBM38 TSSK6 RHBDF2 PTPN6 MBOAT1 IDH3B UGDH CARS2 MYO1D ZNF836
ZNF654 ZNF480 PREX1 RNF145 RFX3 ATMIN AKR1D1 CREB5 BUB1B TMEM245 FMNL1 CYP27A1 SAXO2 KIF4A NSUN5 SLC66A1 SNX30 CASP2 C1orf35 GCN1 PLEKHB2 ZNF408 LZIC TTC12 NDUFAF7
CLNS1A NRCAM WNT1 USP49 ATP10D PCID2 NDUFB5 IST1 YBEY ANKRD12 KCNJ4 RNF166 EPS8 TRAPPC11 DLX5 PRLR PIGY DNAH10 ZNF569 MRM3 PSMA2 AGPS CELF3 DDIT3 FOXO3
PPP2R5C KATNB1 CRKL GIMAP1 CRK CTSO YARS1 LRRN4 SELENOK RBM23 COMMD6 SSU72 RHOQ ITGA9 RAB10 PLAGL2 SPIC RAB11FIP1 BTBD1 CCDC80 CHST6 POLR2E PTCRA SLC60A1 VAMP7
HNRNPUL2 CLUH TLCD5 TPRG1 WBP11 BLOC1S5 MECR ERCC6L2 CR1 HCCS SOCS5 INTS15 H6PD IFT57 MAFA MRPL10 TRADD SRSF4 NMNAT1 MVB12A PEA15 CIART RPAP1 CCDC38 TRIM8
THBS4 CFB DNAAF8 SLC20A1 CALM3 ERICH1 B3GALNT2 UQCC6 DLG2 ABITRAM COMMD3-BMI1 SNRNP27 SLC35G1 CASP6 C1orf52 POLR2B CCZ1B CUX1 SPATA2 WDR74 GSTA3 NSL1 NWD1 RPL3L GABPA
IFT70B ZFP2 TSPAN10 TNKS RIPOR2 PYCR2 ANXA7 IRF3 GEMIN8 SMIM1 S100A4 AMER1 EXPH5 RTCB TNFRSF14 XRCC4 NUDT9 USP31 SH3GLB1 CCDC77 BRPF3 KRT10-AS1 B4GALT5 FHOD1 ATG101
LCN15 DEPP1 HUS1 CDPF1 CAPN10 ERGIC2 SOS1 CD300LD POFUT1 ZIK1 ENPP2 PEDS1-UBE2V1 DCUN1D2 GPR18 SNRPE HLA-DPA1 PLEK KDM8 BAG1 MRTFA TRA2A GLCCI1 TAF1A MAN1C1 SMARCC2
MYH9 ZNF341 FLVCR1 ZNF510 ZNF608 ZSCAN9 LTN1 DPF2 USF1 CEP68 TRAV4 ZNF133 NDUFA2 SAMD4A SASS6 C5orf34 RAB2B STYX ELK4 LONRF1 DENND3 MLLT1 RRAGC VPS28 TNFRSF13B
NFAT5 FCRLA TLE3 KIF22 MLC1 ATXN1 C1RL C15orf61 DNM1L SFSWAP ADSS1 CCDC191 COMMD10 NPLOC4 SAA1 GPN3 ZNF264 UBE3B MDH1 POU4F2 NCOA2 TMEM37 CD200R1 ZNF707 SERINC4
NEGR1 CD320 GADD45A ATP6V1E1 PPP1R12B ERICH6 RBM47 COQ2 SAMD13 MCC TBC1D4 ZNF296 ABI2 SLC25A35 DCAF11 ABCA5 SLC2A8 THUMPD3 EIF5B ZNF277 BCAP29 NOX4 ZBTB32 MYOM1 VPS35
RAB29 UFD1 KCNN3 CDC123 RPS16 SDK2 ETFRF1 LMTK2 TRBV7-3 LATS2 MORF4L2 TMEM234 SFTPB SOAT2 ATP6V1H ADRB1 SETD6 CNOT6L SMURF1 SEPTIN7 PXK BRWD1 GMPPB EVI2A ATP6V1G2-DDX39B
DNAJB6 PSMB8 TMEM9 EIF3L NUCKS1 RBBP5 STAM ACAP2 MAN1A2 DBNL RBM6 USP33 TRMT44 ARHGEF11 ZNF79 CTSW ZBTB7C APBB1IP CDK12 PEX26 COQ7 HSBP1L1 MCM10 HCST TMCO4
FRG1 TTC33 GNAI2 RNH1 CPEB3 TASOR KCNA6 SMUG1 SYNGR4 RABGGTB ZNF605 ASB8 PLEKHA1 HSPE1 LY86 SLAMF8 ELMO2 APC2 UTP18 CFP TCF4 SERF2 SLAIN1 CD24 GDAP2
GFM1 CCNYL1 DTL DGKH PDCD6 SRD5A1 SRRM2 SETX DUSP13B KHDRBS1 IGLV4-60 FAM114A2 BCKDHA SMAGP COL13A1 TRIAP1 YIPF2 ATG7 CAMK1D RAD54L2 GLYCTK HTD2 CPEB2 TFAP4 MED31
APTX PRORP DOCK6 NABP2 CPNE1 MYBBP1A SRSF10 PASK PRIMPOL OTUD5 SCARF2 SYT14 FAM187A TIGD1 PPIA PIK3AP1 HIP1 DHX37 RUFY3 CFL2 RIPOR1 RSU1 CCDC196 B3GNT5 ILDR1
ARHGAP23 APBB3 NOB1 CCDC126 ACADVL USF3 POLD4 CARS1 TMEM44 MRPS12 PPP2R5E LIAS SUPV3L1 FGF11 LGALS1 FBF1 HPX ZSCAN23 CREBRF TBKBP1 CCDC61 ZCCHC2 CCL5 UTS2B THAP1
ANO10 IFI30 PCBP1 HUWE1 RRM1 ZFAT ARRB1 RPL23A PTK2 SETDB1 ZNF331 SRSF1 IKZF1 SIGLEC5 HNRNPA1 STN1 CTRB1 RASSF7 ST7 STT3A JMJD7 EXOSC3 TCF7 DNAL4 TTC7B
DNTTIP1 SLU7 SPAG7 CPSF2 PTGDR2 RBM7 HCAR1 POLR3A RNFT1 TTL STAT4 PIH1D2 GLMN TMED2 NTAN1 ZNF664 BTN3A1 VPS26C SYK HDHD3 COX7A2 UPK3BL1 FAM161B CLIP4 MFSD11
SKIC3 SLC25A15 GEN1 RTCA CIMAP1B SLC44A1 C8G NUP62 SNX27 CLCN2 LSM3 TRMT1L PARD6B UBE2S KATNA1 ASB1 SLC39A9 PYURF TP53BP1 CACNA1D PTTG1 METAP2 MED23 C11orf98 ZFP3
NUMA1 TMEM268 TAF11 MTERF1 ZNF827 ALKBH3 PDIA2 KIF21A NARS1 UBASH3B ATP7A SPART TRAJ23 RANGAP1 ABCD4 PSD NKAIN1 THYN1 ASH2L DHCR24 CRIM1 KLC1 AAGAB PCLAF PBRM1
RAB1B GLT8D1 PAN2 DDR1 PMPCA IGHA1 OSBP RMDN2 RPL3 ZDHHC24 PLTP RRN3 NDUFS1 SNX14 KATNAL2 SERAC1 SYT1 CDC23 VPS37B CCDC102A CCDC74B MUC17 ZKSCAN2 MED21 C19orf48P
PFDN2 BZW1 RDX ARPC3 BRD4 RPS4X SERPINI1 NDUFS5 LOXHD1 CARNMT1 GPBAR1 MTREX POU2F2 MRPL16 COX6C DLX4 SPECC1 CBY2 TSHZ1 COMMD4 HMX2 GABRB2 SOX7 ZNF337 MOB4
RMP64 PHLPP2 ESPL1 TIMP1 LYRM9 IGHJ5 TRPC3 S100A11 PRRT1 CEP97 MRPL58 FERMT3 GLT1D1 FAM219B LY9 TAMALIN BCL9L SLC10A7 ZUP1 SHPRH MLXIP TCTN1 POU2F1 HIF1AN ITPKC
LMAN2 TERF2IP ARHGAP45 PPRC1 TRAJ27 STX16-NPEPL1 BRI3BP ATP6V1G2 HLA-DQA1 NT5C1A ATP8A1 IGLV1-36 MRRF ERRFI1 ZDHHC2 POLR2I ARMCX6 LEO1 RPS6KA5 CCNC FDX2 ADPGK MAML2 CALR ABHD14A-ACY1
PRMT5 SNRPD3 XPOT NIP7 NOXA1 UNC5C AP1S2 APELA NPC2 AP5Z1 SARAF ZC2HC1A SNCAIP CEP78 ATPAF2 RRAS2 BORCS7-ASMT RRM2 PQBP1 MPLKIP GPATCH4 GALE C11orf42 NANS PABIR1
JUND KIDINS220 CPLANE2 GYS1 MON2 GNB5 ZCWPW2 FGF9 CLHC1 SACM1L NBPF19 ISLR2 TMEM33 TIGD7 KLHL21 FBXO33 WBP2 RAB35 CYFIP1 SNAPIN ZSCAN21 MORC3 HECTD3 FSCN3 MPHOSPH8
FAM161A ZMAT3 TMEM143 ZNF518A UBTF CTNS HDAC7 CPVL USP54 TRAJ30 KATNBL1 UBE2L5 STAT6 NFKB1 THAP12 MAPDA MED15 DIPK1A POGZ GNA11 MSMP CHPF2 BAG4 XDH RAG2
PRDX3 CASC3 IFITM2 IL12RB2 SLC50A1 REXO2 LNX2 PMVK TRAJ47 PRPS2 ATP6V0C SGMS1 LHPP IGDCC4 GRK5 PPID LGALS2 QSOX1 CENPU ZNF175 PRPF40A POLR1E RAB14 RAP2C NUCLEOLIN
ADAR STAG2 MAFF KPNA5 PPP4C HCAR3 PAK1 TMEM9B BIVM-ERCC5 ZNF367 CDKL5 DLEC1 JUN KIAA0753 MESD ZNF3 FZD1 SLC25A19 SLC12A1 EMD SCRN2 PSMD13 TRIM25 ATP5MC3 FCRL2
RAB27A HDAC6 TRIM69 PSMD3 APOBR IFNGR2 NFATC4 HINFP CIB3 MBTPS1 RSAD1 RO60 RMI1 RUVBL2 RBIS ATP2B4 DUSP11 H4C1 COQ10B PCED1A NKAP C1orf159 DNAJC4 SMAP1 STRN
ATP6AP1L TNFRSF11A OXLD1 MRPL51 WDR7 SP140 SPG7 PRDM11 IL20RA ARID1A LNP1 PNPLA1 NADSYN1 POLI CCDC33 CEP112 MICU1 RBM33 WASHC5 CLTC TRIR ZPBP GPLD1 ETV1 CD74
PLEC CAPN15 ZC3H11D SEPSECS ZNF226 MDP1 TVP23B PPIL4 SYPL1 MINDY1 MAP3K14 COPS7B SHISA8 ITGAM PRRC2C NUDT3 L3MBTL1 MOSPD1 PRMT2IP SFT2D1 ZDHHC12 CERT1 XKR6 BTK MAML1
NXPE3 LRRIQ3 EMG1 TMTC3 DGKZ SMYD4 UBA2 TIPE1 PSMG1 PSMA7 CEP19 ATP6V0B NLGN2 AHNAK CASTOR1 HSD3B7 COPE ZNF143 LRRC43 SEPHS2 NHLRC3 DNAJA1 SPOPL ACTB U2AF2
TCF12 EGLN2 KLHL12 ZNF491 SLC4A8 TZMP1 C6orf120 KCNH2 ZNF428 THAP8 SCARF1 TFEB CDC42SE2 ILF3 CFAP69 ZNF443 FCRL4 TDRD7 DARS2 DHX58 JKAMP PIWIL2 NOTUM MRPS27 KPNA1
ATP5MJ GOT1 MED27 TM9SF4 NRF1 PM20D2 PIK3C3 ESCO1 PACC1 SHOC2 UBE2M BARHL1 ARPC4 SLC37A3 OGFOD2 PYGO1 AK1 SLC16A1 ADAT2 PSMB3 MBNL1 ADD3 TRMO TRIM62 MED25
TRAJ25 WAPL SNX29 ARFGEF1 POP5 NUDCD3 LRRC40 EZR ZNF718 EXD2 TXLNB RAB18 MKLN1 DNAJB4 TST AQR TMSB10 THBS3 ZC3H10 CCL15 HILPDA NAA15 FICD UVRAG YAF2
BOD1 ZSWIM7 DAD1 ZMYND8 IKBKE OGDH TMEM109 CAMSAP2 GPX7 STX17 H2AC7 ZNRD2 CCT4 RPL37 OGA FSIP1 SBK2 ADGRF3 RBX1 NRSN1 TMEM18 SLC66A2 TNRC18 VPS13C FBXO24
RAP1B B2M CIT ADRA2A CCDC25 ARMC10 ELF1 ZMYM3 MYD88 COPS2 STX6 SLC71A3P LACTB2 HDAC1 TBC1D10B ZNF383 BLOC1S2 C5orf63 AKIRIN1 QPCTL DAZL PTCH1 HNRNPDL EDDM3B MBP
KIF2A ABL1 STX4 TCFL5 EIF2B4 HLA-DMB CHFR LAX1 TMEM200A ELAVL3 PRSS16 ATP1B1 MCCD1 POC1B XRCC6 PLAAT3 DPP6 NDUFAF4 ZNF24 NCBP2 NFATC2IP IGHV3-72 ATP5F1B CD14 DNAJB9
CASP10 CNOT4 TMEM62 TRAJ45 DYNC1LI1 CCR10 RHBDL1 SPHKAP LPGAT1 BTRC UTP20 STK11 OGFOD3 GID4 SLC35B1 HEXB ZNF329 EXD1 ALOX5 RASGRP4 UPP2 ZNF410 CD53 ASH1L RND2
MYO1G TSC22D3 FBXL22 DYNLL1 SDR42E1 CA14 TCF24 DIMT1 CD6 IL18RAP SMAD3 ZNF586 MDC1 CACNA1G RPL39 GAS2 ATG3 TLL2 CHKA MCUR1 ELL3 ZNF709 NCBP3 NEMP2 MAST2
SHQ1 SMARCA4 GPR174 TEX14 HDAC5 SEC11A H3C1 IL12A TDP2 NRARP RNF138 ZNF496 PARP6 JTB HSPD1 POPDC2 GSTO2 ZNF697 EID2 TATDN3 PPIB TMEM41B TOM1 SMAP2 HYPK
ANO5 SND1 MAS1 GEM ZNF234 KCNN1 CD300A HARBI1 BNIP3 TRAPPC12 GTPBP1 ZKSCAN1 IFFO2 C8orf76 HMGB3 SSBP2 MRPS18C TNFRSF9 FKTN HADHA DCTN4 TMX2 DEF8 ARPC5L SNX20
KAT5 PRKAG1 IKZF2 CHRM1 KDM5A XPNPEP1 PSMB9 TBC1D13 ENTPD6 SLC2A4 RMND5B MAML3 CNP ZC3HC1 HNRNPA3 ZNF628 TRAJ44 COA5 CLEC12A PRR5L CCDC92 GNA15 GSPT1 ZFPL1 GTPBP2
CCNY ICAM1 BLTP3A AKR7A2 TRAJ37 FYTTD1 ELP5 DIP2C ALDOA JAGN1 SEPTIN9 NUDT7 DHX35 NDUFA11 IER2 RBP1 SPHK1 TAS2R14 BRIP1 MTMR14 SGTB MICAL2 ARHGEF25 DOT1L GHDC
PARL RBPJL CLCF1 NCDN AP4M1 TESMIN NR2C2AP MRPL35 GTF2H3 SNRNP40 KLK15 KANSL3 DDX24 ZNF124 APPL2 ACYP1 CYB561A3 ITGA4 C4orf54 ZNHIT2 METTL2A ALDH6A1 PITPNA ITGB1BP2 MCMBP
GEMIN7 STAT5B CXCR4 RRS1 MYO1C GGT7 ENOSF1 GPR6 SVIP ARFGAP2 POU2AF3 LIMA1 TLK2 NFX1 CEBPZOS COG3 SBDS EIF1AX IRAK1BP1 TMEM273 NR2F6 SLCO3A1 ULK2 CCNK ZNF785
WDR55 TANK P2RY8 TMEM181 DVL2 FBXL3 VCAN MED13 WDFY2 AP3S1 EIF2S3B EP300 ZNF613 OS9 ZNF548 TRIP4 ACP5 HELZ2 C6orf52 C1orf105 CENPS SHLD2 ILK NHLRC2 UBE2K
MRPL1 TNFSF11 DBR1 IL2RB ANTXR2 COL1A1 TNFRSF10A POLR1B RIC8B ZNF41 ZNF625 UBL5 MTFR1L DRG2 NUP37 CCDC124 OR2T27 PRKDC YAP1 NIPAL2 GPR158 EPHA10 ATL1 LAIR1 ACRBP
RIOK3 POGLUT1 CAB39L UBE3C KLHDC9 DGUOK TCP1 IL24 COX7B ZNF576 MCAT RPL24 RPS9 MSH2 ZHX2 TP63 LRRTM3 AGPAT4 TEX261 LSM5 GRPEL1 CES1 BIRC6 CNTRL BACH1
BIVM ZNF665 FBXO25 DIAPH2 RGS12 USP21 GRK2 GRB7 BCL11B MYOM3 FRRS1 C12orf42 RPS28 SLCO4C1 ANKRD31 MCRIP2 ARL2-SNX15 MARCHF5 MYO16 CTBP1 ZNF174 FCRL1 ZNF770 AP5S1 EFR3A
UEVLD COCH WDR4 PPP2CB TPR SCIMP RHEX KCMF1 PCDHGB5 GHRL BRMS1 DEPDC1 SEC24C PRKAB1 SAR1A STMN1 DCAF6 CLDN7 PECR TBL1XR1 SPATA13 MED13L MANF SLA TNRC6C
RPL27 ZNF681 SUSD3 TECPR2 ACACA MSI2 GATC CALU TXNL1 PON2 PPWD1 GPRIN1 PCNX2 HAVCR2 RHBDD3 ALG10 FRAT2 CAPS2 SYAP1 SH2D3C RELT MALT1 GUSB SLFN12L ITPR2
YIF1B TMEM121 FMO4 ITGB8 GABBR2 LRRC20 TIGAR STX10 MRPS28 MYO6 ANKRD44 CTTNBP2 BRPF1 CDK19 PACS1 HHLA2 SCNM1 SF3B1 GARIN5A CLEC4G NPDC1 TMED9 SMKR1 FOXN2 SAFB
MRPL11 AP5M1 CACNG1 ORC6 ZNF512 TSPAN11 VAV1 GOLPH3L CSHL1 AIM2 TRIM65 CMC2 RMDN3 MBLAC2 PTH2 KIF2C SEPTIN11 PIM2 TGM5 ACTA2 OPN5 CKAP2L GYPC NADK NRDE2
ZC3H15 ATP6V1A PHB2 DUSP7 ETFB RPS20 RPA2 CXCL9 PRICKLE4 FAABTP AP4B1 INO80C MAP3K5 EIF4E3 JAKMIP1 ZCCHC8 NEDD1 TTC32 VILL REV3L GZMB TERF2 TRPC4AP PRPF19 RPL8
TTI2 DNAH8 WAS SLC30A6 CDC42SE1 CCDC6 PAK4 APOBEC3C HEMGN CCDC59 IGFBP7 API5 CLOCK NACA TNNT3 RAPGEF3 ARPP19 MTO1 ALG5 CDC5L XPA IL21R CD93 RPS15 PLRG1
NOP56 CHURC1 CCDC62 TREML1 PACSIN3 MRPS15 CAMTA1 BCAS2 ST6GALNAC6 SCAF8 SLC9A9 TAGAP SCGB2B2 SUMO1 DMKN COIL ZNF10 DENND4B STK40 NOL4L ACOT13 SPESP1 ITGB3 AGAP2 MYBPC2
NKD2 SPAST SPIDR CYRIA TM2D3 CERS5 TKFC ZFP91-CNTF GPSM3 LPCAT4 ATF7 CD27 DNAJB2 CCP110 RERE DDX49 APIP LRP3 KLHL5 WDR45B SECISBP2L WDR6 SELENOF TXLNA ERC2
BHLHE40 ZZZ3 RCAN2 AP4E1 GNAT2 RFX5 RPS10 FER APLF SMAD5 ELMO1 SIN3B LRWD1 UBE4B HSD17B11 YWHAZ HSD17B3 ACSF3 TMOD3 ZNF33B TRIM24 PRMT3 SERBP1 MS4A5 PARP16
YTHDF2 APAF1 BRMS1L ANKHD1 VPS37C SLC29A1 CCSER2 LGMN BCAT1 ZNF674 CHMP1A NIPA2 CIAPIN1 MEIS2 G2E3 MNAT1 SPTLC1 DAGLA AVEN BLM PKIA NIPBL FAM120B SPTBN5 ISG20L2
SYCE3 CWC22 GPR141 CYB561 CPEB4 SVOP C1orf174 RPL17-C18orf32 HRAS UBR7 GOLGA8M COMMD2 RFC4 PDCL ZNF250 CSF2RB PPP5C MANSC4 PRPF38B STXBP5 CES2 TSPAN14 ACCS CNTD1 TTLL7
ZNF511 NUDT4 PHF23 DHX36 MTMR2 ASNSD1 RPL35 KCTD11 MRPL17 HNRNPH1 BIRC2 ATP13A1 SNX5 CENPQ ZNF852 CSGALNACT2 USP34 TKT MEX3B FRAT1 PSD3 FBXO28 MELK SLX9 TEX30
MPO IRGQ ARB2A C18orf54 ACAA1 BCL10 SDF2 ILF2 CYP1B1 RPL18A CNPY4 FBXO41 ZNF570 COA3 ZNF670 ZC3H7A RNASEK-C17orf49 ZBTB25 ZNF189 P2RY12 UTP25 UCHL5 LMLN MORC2 TMEM229B
P3H4 KDM1A NDEL1 ADM DIPK2A ZNF17 CCNL2 EIF4A1 FBXL17 STMND1 TBC1D17 STIL GSDMB KCTD2 USP15 IBTK ACADS TNF CNGA1 AP2S1 ABRAXAS2 RGP1 SNU13 LPIN2 ADGRB3
P2RX1 IL17RD SRGAP3 ZNF274 EPHA6 TTK CYCS ATP5MK ORAI1 EVI2B SLC7A1 MSC BUB1 UNC50 TINF2 AKAP3 SNX11 EDC4 EDN1 SMC3 CREBZF VPS16 GLT8D2 NDUFB3 COL8A2
PRPF6 CD101 FBXO9 ACBD5 ZSWIM5 GGCX PHF3 HSPBAP1 RAB39B NAP1L1 BAZ2A LCLAT1 TROAP CUL4A CEP192 EFCAB7 STAG1 NR2F1 CCNT1 C1QTNF3-AMACR GGPS1 OMA1 MED12L HEATR5B SIK2
RASSF1 RGSL1 EIF2S1 DCLRE1A FAM162A ARSA SLC2A5 BCL6B HAUS3 ZBED8L RTL6 ZNF610 ZNF700 CPAP COPB2 TDRD3 FBXO45 TOR2A COX16 NYNRIN RPTN SHLD3 TMEM102 AMPD1 EXOC1
VNN2 UTP15 CSNK1G3 INTS9 B4GALT6 TSLIG3B JPT2 RHCE SLC25A40 VCL CARMIL1 STIMATE SLC7A7 ZFP91 TSGA10 ACO2 CPNE2 PYROXD1 ANP32B CWF19L2 HSPB1 GGH LIMCH1 DNPEP BTBD19
CR2 BLZF1 MAD2L1BP CCSAP TMEM25 IGLV4-69 LRRC45 COA6 ATPAF1 HEATR3 DOK7 NRP2 CSRNP2 SUMF1 STPG1 DUSP6 TREML2 SDAD1 PRRT2 BET1L GCHFR PSMC1 SYT17 CTDP1 CDK2
SMIM10L1 SLC35A4 CLEC4A CEP83 CCDC7 HEATR6 GNB1L ZCRB1 KPNA6 SP110 DMD ZNF148 SYNE2 SPTLC2 IL9R FOXM1 NEFH IQCN WDR3 DDX25 ELOVL6 RALGAPA1 REXO5 IQGAP2 ZNF319
GOLGA5 VPS9D1 GMNN SRSF2 SNX16 ACOT7 ZNF829 ALMS1 CDH17 UBASH3A TRIB1 VWA3B LRFN4 IQCB1 TMEM42 ZNF217 ATRAID RNF187 DDX60 CYB5A KRR1 SUB1 SLC33A1 PHACTR4 CAMTA2
